artery disease
Homo sapiens, DISEASES (Jensen lab), knowledge channel; confidence from 1 to 5

A vascular disease that is located in an artery.

Identifier: DOID:0050828
Synonyms: arterial disease; arterial disorder
Parent terms: is a vascular disease
Child terms with annotated genes: arterial calcification of infancy (2); hypertension (18); arteriosclerosis (10); carotid artery disease (1); cerebral arterial disease (15); aortic disease (66); pulmonary artery disease (1); Hypotension (1); Arterial Occlusive Diseases (11)

Genes annotated directly (1):
- MFGE8 (milk fat globule EGF and factor V/VIII domain containing): confidence 4, AmyCo

Genes annotated directly: confidence 4, UniProtKB-KW (16):
ABCA1, APOA1, APOB, APOBR, BGN, CETP, COL3A1, FOXE3, IPO8, LDLRAP1, LOX, LPA, MFAP5, RSAD2, TGFB2, THSD4

Genes annotated directly: confidence 5, MedlinePlus (14):
- ABCC6 (ATP binding cassette subfamily C member 6)
- AGT (angiotensinogen)
- AGTR1 (angiotensin II receptor type 1)
- ATP2B1 (ATPase plasma membrane Ca2+ transporting 1)
- BMPR2 (bone morphogenetic protein receptor type 2)
- EDNRA (endothelin receptor type A)
- EIF2AK4 (eukaryotic translation initiation factor 2 alpha kinase 4)
- ELN (elastin)
- ENPP1 (ectonucleotide pyrophosphatase/phosphodiesterase 1)
- NOS2 (nitric oxide synthase 2)
- NOS3 (nitric oxide synthase 3)
- PTGIS (prostaglandin I2 synthase)
- RNF213 (ring finger protein 213)
- SELE (selectin E)

Genes annotated directly: confidence 5, MedlinePlus | confidence 4, UniProtKB-KW (8):
- ACTA2 (actin alpha 2, smooth muscle)
- FBN1 (fibrillin 1)
- MYH11 (myosin heavy chain 11)
- MYLK (myosin light chain kinase)
- PRKG1 (protein kinase cGMP-dependent 1)
- SMAD3 (SMAD family member 3)
- TGFBR1 (transforming growth factor beta receptor 1)
- TGFBR2 (transforming growth factor beta receptor 2)

Further genes annotated to more specific terms (72):
ABHD11, ACAD9, ACTC1, ACTN2, ACVRL1, AGRN, APCS, APOE, APP, BAZ1B, BCL7B, BMPR1B, BUD23, CALR3, CAV1, CBLN2, CLDN3, CLDN4, CLIP2, CLU, CSRP3, CST3, DBH, DNAJC30, EIF4H,
ENG, FKBP6, FZD9, GPC1, GTF2I, GTF2IRD1, GTF2IRD2, hsa-miR-590-5p, HSPG2, ITM2B, JPH2, KCNA5, KCNK3, LAT2, LIMK1, METTL27, MLXIPL, MYBPC3, MYH7, MYL2, MYL3, MYOZ2, NCF1, NEXN, NOTCH3,
NSUN5, PLN, PRKAG2, RFC2, SDC1, SDC2, SDC3, SERPINA3, SMAD9, SMARCAL1, STX1A, TBL2, TCAP, TGFB3, TMEM270, TNNI3, TNNT2, TPM1, TRIM50, TTN, VCL, VPS37D
